Leydig cell neoplasia
Homo sapiens, Human Phenotype Ontology gene annotations

The presence of a neoplasm of the testis with origin in a Leydig cell.

Identifier: HP:0100618
Parent terms: is a Testicular neoplasm; is a Abnormality of the Leydig cells

Genes with this phenotype in their diseases (8):
- MC2R (melanocortin 2 receptor): Familial glucocorticoid deficiency (ORPHA:361, very rare)
- MRAP (melanocortin 2 receptor accessory protein): Familial glucocorticoid deficiency (ORPHA:361, very rare)
- NNT (nicotinamide nucleotide transhydrogenase): Familial glucocorticoid deficiency (ORPHA:361, very rare)
- PRKAR1A (protein kinase cAMP-dependent type I regulatory subunit alpha): Carney complex (ORPHA:1359, occasional)
- TXNRD2 (thioredoxin reductase 2): Familial glucocorticoid deficiency (ORPHA:361, very rare)
- STAR (steroidogenic acute regulatory protein): Familial glucocorticoid deficiency (ORPHA:361, very rare)
- PDE11A (phosphodiesterase 11A): Carney complex (ORPHA:1359, occasional)
- RBBP7 (RB binding protein 7, chromatin remodeling factor): X-linked spermatogenic failure 9 (OMIM:301137, 1/1)
